Organism: Mus musculus
Source: Mouse Genome Informatics, Mammalian Phenotype annotations of single-gene genotypes

Genes whose perturbation gives this phenotype (37):
- 4930579F01Rik (RIKEN cDNA 4930579F01 gene): 4930579F01Rik<em1(IMPC)J>/4930579F01Rik<em1(IMPC)J>
- Arhgef11 (Rho guanine nucleotide exchange factor 11): Arhgef11<tm1b(KOMP)Wtsi>/Arhgef11<tm1b(KOMP)Wtsi>
- Bpifc (BPI fold containing family C): Bpifc<em1(IMPC)J>/Bpifc<em1(IMPC)J>
- Brms1l (breast cancer metastasis-suppressor 1-like): Brms1l<em1(IMPC)J>/Brms1l<+>
- Cacna2d3 (calcium channel, voltage-dependent, alpha2/delta subunit 3): Cacna2d3<tm1Dgen>/Cacna2d3<tm1Dgen>
- Cacng8 (calcium channel, voltage-dependent, gamma subunit 8): Cacng8<tm1Ran>/Cacng8<tm1Ran> PMID:34099816; Cacng8<tm1Ran>/Cacng8<+> PMID:34099816
- ci (circler): ci/ci
- Clu (clusterin): Clu<tm1b(EUCOMM)Hmgu>/Clu<tm1b(EUCOMM)Hmgu>
- Dcaf12 (DDB1 and CUL4 associated factor 12): Dcaf12<em1(IMPC)Ccpcz>/Dcaf12<em1(IMPC)Ccpcz>
- Fnbp1 (formin binding protein 1): Fnbp1<em1(IMPC)J>/Fnbp1<em1(IMPC)J>
- Foxo1 (forkhead box O1): Foxo1<tm1b(EUCOMM)Wtsi>/Foxo1<+>
- Frmd6 (FERM domain containing 6): Frmd6<em1(IMPC)H>/Frmd6<+>
- Gena135: Gena135/Gena135<+>
- Gipr (gastric inhibitory polypeptide receptor): Gipr<em1(IMPC)Bay>/Gipr<em1(IMPC)Bay>
- Igf2bp1 (insulin-like growth factor 2 mRNA binding protein 1): Igf2bp1<Gt(OST33739)Lex>/Igf2bp1<Gt(OST33739)Lex> PMID:15121863
- Ino80 (INO80 complex subunit): Ino80<tm1a(EUCOMM)Hmgu>/Ino80<+>
- Insig1 (insulin induced gene 1): Insig1<em1(IMPC)Ccpcz>/Insig1<em1(IMPC)Ccpcz>
- Ints3 (integrator complex subunit 3): Ints3<em1(IMPC)J>/Ints3<+>
- Lcorl (ligand dependent nuclear receptor corepressor-like): Lcorl<em1(IMPC)J>/Lcorl<em1(IMPC)J>
- Nr2e1 (nuclear receptor subfamily 2, group E, member 1): Nr2e1<tm1Gsc>/Nr2e1<tm1Gsc> PMID:9394001
- Ptchd1 (patched domain containing 1): Ptchd1<tm2.2Gfng>/Y PMID:27007844; Ptchd1<tm1b(KOMP)IcsOrl>/Y
- Rap1gap2 (RAP1 GTPase activating protein 2): Rap1gap2<tm1b(EUCOMM)Hmgu>/Rap1gap2<tm1b(EUCOMM)Hmgu>
- Recql4 (RecQ protein-like 4): Recql4<tm1.1(KOMP)Vlcg>/Recql4<+>
- Rtl3 (retrotransposon Gag like 3): Rtl3<em1(IMPC)Mbp>/Y
- Secisbp2l (SECIS binding protein 2-like): Secisbp2l<em1(IMPC)J>/Secisbp2l<em1(IMPC)J>
- Sesn1 (sestrin 1): Sesn1<tm1b(EUCOMM)Wtsi>/Sesn1<tm1b(EUCOMM)Wtsi>
- Slc36a2 (solute carrier family 36 (proton/amino acid symporter), member 2): Slc36a2<em1(IMPC)J>/Slc36a2<em1(IMPC)J>
- Sox14 (SRY (sex determining region Y)-box 14): Sox14<em1(IMPC)Ccpcz>/Sox14<em1(IMPC)Ccpcz>
- Thsd4 (thrombospondin, type I, domain containing 4): Thsd4<em1(IMPC)J>/Thsd4<em1(IMPC)J>
- Tmc4 (transmembrane channel-like gene family 4): Tmc4<em1(IMPC)J>/Tmc4<em1(IMPC)J>
- Tmie (transmembrane inner ear): Tmie<em1(IMPC)J>/Tmie<em1(IMPC)J>
- Tph2 (tryptophan hydroxylase 2): Tph2<tm1Bdr>/Tph2<tm1Bdr> PMID:19520831
- Trappc9 (trafficking protein particle complex 9): Trappc9<em1Xyli>/Trappc9<em1Xyli> PMID:33208359
- Tspyl1 (testis-specific protein, Y-encoded-like 1): Tspyl1<em1(IMPC)J>/Tspyl1<+>
- Tspyl4 (TSPY-like 4): Tspyl4<em1(IMPC)J>/Tspyl4<em1(IMPC)J>
- Vapb (vesicle-associated membrane protein, associated protein B and C): Vapb<em1(IMPC)H>/Vapb<em1(IMPC)H>
- Zswim6 (zinc finger SWIM-type containing 6): Zswim6<em1(IMPC)J>/Zswim6<+>

Further genes annotated to more specific terms (42):
- Adora2a (adenosine A2a receptor)
- Bdnf (brain derived neurotrophic factor)
- Cacna1b (calcium channel, voltage-dependent, N type, alpha 1B subunit)
- Camk2a (calcium/calmodulin-dependent protein kinase II alpha)
- Chst1 (carbohydrate sulfotransferase 1)
- Ciz1 (CDKN1A interacting zinc finger protein 1)
- Clic5 (chloride intracellular channel 5)
- Cnr1 (cannabinoid receptor 1)
- Comt (catechol-O-methyltransferase)
- Crtc1 (CREB regulated transcription coactivator 1)
- Dlgap2 (DLG associated protein 2)
- Esr1 (estrogen receptor 1 (alpha))
- Esr2 (estrogen receptor 2 (beta))
- Fev (FEV transcription factor, ETS family member)
- Fmr1 (fragile X messenger ribonucleoprotein 1)
- Gcnt4 (glucosaminyl (N-acetyl) transferase 4, core 2 (beta-1,6-N-acetylglucosaminyltransferase))
- Gprasp2 (G protein-coupled receptor associated sorting protein 2)
- Grn (granulin)
- Hnmt (histamine N-methyltransferase)
- Htr1b (5-hydroxytryptamine (serotonin) receptor 1B)
- Htt (huntingtin)
- hy1 (hydrocephalus 1)
- Il6 (interleukin 6)
- Kdm5c (lysine demethylase 5C)
- Lgals3 (lectin, galactose binding, soluble 3)
- Lrrc7 (leucine rich repeat containing 7)
- Maoa (monoamine oxidase A)
- Nos1 (nitric oxide synthase 1, neuronal)
- Npy1r (neuropeptide Y receptor Y1)
- Npy4r (neuropeptide Y receptor Y4)
- Nt5e (5' nucleotidase, ecto)
- nv (Nijmegen waltzer)
- Oxt (oxytocin)
- Oxtr (oxytocin receptor)
- Pomc (pro-opiomelanocortin-alpha)
- Ptger1 (prostaglandin E receptor 1 (subtype EP1))
- Rtl4 (retrotransposon Gag like 4)
- Shank3 (SH3 and multiple ankyrin repeat domains 3)
- Syn1 (synapsin I)
- Syn2 (synapsin II)
- Tomt (transmembrane O-methyltransferase)
- Zeb1 (zinc finger E-box binding homeobox 1)

Phenotype: increased aggression
when compared to controls, subjects exhibit greater than the normal level of domineering, assault posture and/or hostile physical action
Identifier: MP:0005655
Parent terms: is a abnormal aggression-related behavior
Child terms with annotated genes: increased aggression towards mice (42); increased aggression towards humans (4); increased aggression towards inanimate objects (1)
